Gene list: Regulation of Generation of Precursor Metabolites and Energy (GO:0043467)
Species: Homo sapiens
Database: Enrichr library GO Biological Process 2026
Set type: genes annotated to a Gene Ontology biological process
Resource: http://www.geneontology.org/

Genes (22):
PRKAG1, STARD7, PRKAG3, HIF1A, EIF6, ZBTB7A, JMJD8, KHK, TIGAR, EP300, PRKAG2, GCKR, OGT, RBPJ, NOS2, ARL2, PNPT1, PRDM16, CXXC5, GCK, CHCHD2, SLC2A6
